# NONMMUG014959

Organism: Mus musculus
Source: miEAA, NPInter mature

microRNAs (7):
- mmu-miR-216a-5p
- mmu-miR-299a-5p
- mmu-miR-299b-3p
- mmu-miR-331-3p
- mmu-miR-491-5p
- mmu-miR-493-3p
- mmu-miR-7003-5p
